Set: dorsal/ventral axis specification (GO:0009950)
Species: Danio rerio
Database: FishEnrichr library GO Biological Process 2018
Set type: genes annotated to a Gene Ontology biological process

Genes (17):
ap2a1, axin1, b4galt5, bmp2b, egf, glcea, gsc, lrp5, lrp6, ndr1, net1, pak1, prr7, sox19b, tle5, wnt8a, yap1
